Phenotype: abnormal cellular response to gamma radiation
Species: Schizosaccharomyces pombe
Database: PomBase single-locus phenotype annotations
Description: A cellular response phenotype observed in the vegetative growth phase of the life cycle in which the cellular response to gamma radiation is abnormal.
Identifier: FYPO:0001930
Synonyms: abnormal cellular response to gamma radiation during vegetative growth; abnormal sensitivity to gamma radiation
Parent terms: is a abnormal cellular response to stress during vegetative growth
Child terms with annotated genes: abnormal mitotic cell cycle regulation during cellular response to gamma radiation (9)

Genes whose perturbation gives this phenotype (1):
- cut14 (condensin complex SMC subunit Smc2): cut14-Y1 (amino_acid_mutation, Not assayed or wild type, cell growth assay) PMID:22645654

Further genes annotated to more specific terms (9):
- cdc25 (protein tyrosine phosphatase Cdc25)
- chk1 (protein kinase Chk1)
- rad1 (checkpoint clamp complex protein Rad1)
- rad17 (RFC-like checkpoint protein Rad17)
- rad24 (14-3-3 protein Rad24)
- rad25 (14-3-3 protein Rad25)
- rad3 (ATR checkpoint kinase Rad3)
- rad9 (checkpoint clamp complex protein Rad9)
- wee1 (protein kinase Wee1)
